# alpha dna polymerase:primase complex

Organism: Homo sapiens
Source: Harmonizome dataset COMPARTMENTS Text-mining Protein Localization Evidence Scores
Set type: cellular component
Association: protein-cellular component associations from automated text-mining of biomedical literature
Measurement: association by text-mining

A complex of four polypeptides, comprising large and small DNA polymerase alpha subunits and two primase subunits, which catalyzes the synthesis of an RNA primer on the lagging strand of replicating DNA; the smaller of the two primase subunits alone can catalyze oligoribonucleotide synthesis. (Gene Ontology, GO_0005658)

Genes (29):
DMWD, PRIM1, ANXA2, RRH, CLPX, POLN, DNAH8, HNRNPA1, TOP1, POLA1, MCM8, MYRF, POLI, NPAT, DUT, MPG, ROM1, CLPP, ANXA6, RPA2, ERCC1, TICAM2, LIG1, UNG, CDK2,
CDKN2A, ARPP21, MCM2, MCM7
